microRNA set: phosphorylated carbohydrate dephosphorylation
Species: Homo sapiens
Database: miEAA, miRPathDB GO Biological process mature

microRNAs (2):
hsa-miR-365a-3p hsa-miR-6074
